Organism: Homo sapiens
Source: Enrichr library lncHUB lncRNA Co-Expression
Set type: genes whose expression correlates most with the named gene across public RNA-seq samples
Resource: https://amp.pharm.mssm.edu/lnchub/

Genes (100):
ASB6, ATG101, BACC1, BRF2, C12orf57, C1QTNF2, CAPS2, CDC26, CDK4, CDPF1, CDY1, CDY1B, CNBD1, CNOT2, COL6A1, CYLC2, DKKL1, DNLZ, EBF3, EDF1, EFCC1, EXOC1L, FAM43B, FEZF1, FLT3LG,
FZR1, GADD45GIP1, GLIPR1, GLIPR1L1, GOLGA6C, GRK5, GSN, HDGFL2, HIC1, HS3ST3A1, HSPA12B, HTRA3, INAFM1, KCNMB4, KRR1, LENG1, LGALS1, LLPH, LTBP4, MAP2K2, MBD3, MED27, MRPL54, MYRFL, NAA38,
NDUFA11, NFILZ, NGF, NOSIP, NRM, NTMT1, NUDC, OR4K2, OR5W2, OR9Q1, P2RY11, P3H1, PAXX, PHPT1, PLAC9, PPP5D1P, PROP1, PRRX2, PSMB7, PTTG2, RBP7, RNASEK-C17orf49, RNF122, RNF25, RTL3,
RXYLT1, S1PR2, SCARA5, SH3GL1, SLC35E3, SLC35G3, SLC35G4, SLC35G5, SMG9, SPC24, SRA1, SSNA1, ST3GAL3, STX8, TAAR5, TAFA2, TCF21, TGM7, THAP7, TIMM22, TMEM222, TMEM225, TSPAN31, UBXN11, VEGFD

Gene list: LINC02093
